Phenotype: CNS hypomyelination
Species: Homo sapiens
Database: Human Phenotype Ontology gene annotations
Description: Reduced amount of myelin in the central nervous system resulting from defective myelinogenesis.
Identifier: HP:0003429
Parent terms: is a Abnormal CNS myelination
Child terms with annotated genes: Cerebral hypomyelination (32)

Genes with this phenotype in their diseases (89):
- CHKA (choline kinase alpha): neurodevelopmental disorder with microcephaly, movement abnormalities, and seizures (OMIM:620023, 2/5)
- DDOST (dolichyl-diphosphooligosaccharide--protein glycosyltransferase non-catalytic subunit): DDOST-CDG (ORPHA:300536, very frequent)
- TBCD (tubulin folding cofactor D): early-onset progressive diffuse brain atrophy-microcephaly-muscle weakness-optic atrophy syndrome (OMIM:617193, 1/7)
- SLC33A1 (solute carrier family 33 member 1): Huppke-Brendel syndrome (OMIM:614482, 5/5)
- RNU2-2 (RNA, U2 small nuclear 2): developmental and epileptic encephalopathy 119 (OMIM:621304, 1/1)
- GAN (gigaxonin): Giant axonal neuropathy (ORPHA:643, very frequent)
- ERLIN1 (ER lipid raft associated 1): Juvenile amyotrophic lateral sclerosis (ORPHA:300605, frequent)
- CLDN11 (claudin 11): leukodystrophy, hypomyelinating, 22 (OMIM:619328, 3/3)
- GTPBP2 (GTP binding protein 2): Jaberi-Elahi syndrome (OMIM:617988, 10/11)
- POLR3B (RNA polymerase III subunit B): leukodystrophy, hypomyelinating, 8, with or without oligodontia and/or hypogonadotropic hypogonadism (OMIM:614381, 4/4); Hypomyelination-hypogonadotropic hypogonadism-hypodontia syndrome (ORPHA:88637, very frequent); leukodystrophy, hypomyelinating, 7, with or without oligodontia and/or hypogonadotropic hypogonadism (OMIM:607694)
- HYCC1 (hyccin PI4KA lipid kinase complex subunit 1): leukodystrophy, hypomyelinating, 5 (OMIM:610532, 10/10)
- EXOC2 (exocyst complex component 2): neurodevelopmental disorder with dysmorphic facies and cerebellar hypoplasia (OMIM:619306, 1/3)
- ATP13A2 (ATPase cation transporting 13A2): Juvenile amyotrophic lateral sclerosis (ORPHA:300605, frequent)
- C2CD3 (C2 domain containing 3 centriole elongation regulator): orofaciodigital syndrome type 14 (OMIM:615948, 1/1)
- TARDBP (TAR DNA binding protein): Juvenile amyotrophic lateral sclerosis (ORPHA:300605, frequent)
- UBQLN2 (ubiquilin 2): Juvenile amyotrophic lateral sclerosis (ORPHA:300605, frequent)
- HEXB (hexosaminidase subunit beta): Sandhoff disease (OMIM:268800, 1/5); Sandhoff disease, infantile form (ORPHA:309155, frequent)
- LEMD2 (LEM domain nuclear envelope protein 2): Marbach-Rustad progeroid syndrome (OMIM:619322, 1/2)
- GABRA2 (gamma-aminobutyric acid type A receptor subunit alpha2): developmental and epileptic encephalopathy, 78 (OMIM:618557)
- NARS2 (asparaginyl-tRNA synthetase 2, mitochondrial): combined oxidative phosphorylation defect type 24 (OMIM:616239)
- INTU (inturned planar cell polarity protein): orofaciodigital syndrome 17 (OMIM:617926, 1/1)
- LGI1 (leucine rich glioma inactivated 1): developmental and epileptic encephalopathy 121 (OMIM:621475, 1/6)
- QARS1 (glutaminyl-tRNA synthetase 1): diffuse cerebral and cerebellar atrophy - intractable seizures - progressive microcephaly syndrome (OMIM:615760)
- RNF220 (ring finger protein 220): leukodystrophy, hypomyelinating, 23, with ataxia, deafness, liver dysfunction, and dilated cardiomyopathy (OMIM:619688, 9/9)
- SPTLC2 (serine palmitoyltransferase long chain base subunit 2): Juvenile amyotrophic lateral sclerosis (ORPHA:300605, frequent)
- CCT3 (chaperonin containing TCP1 subunit 3): neurodevelopmental disorder with speech or visual impairment and brain hypomyelination (OMIM:621034, 3/3)
- POLR1C (RNA polymerase I and III subunit C): leukodystrophy, hypomyelinating, 11 (OMIM:616494, 8/8); Hypomyelination-hypogonadotropic hypogonadism-hypodontia syndrome (ORPHA:88637, very frequent)
- PYCR2 (pyrroline-5-carboxylate reductase 2): leukodystrophy, hypomyelinating, 10 (OMIM:616420, 4/4); PYCR2-related microcephaly-progressive leukoencephalopathy (ORPHA:481152, frequent)
- PRKDC (protein kinase, DNA-activated, catalytic subunit): severe combined immunodeficiency due to DNA-PKcs deficiency (OMIM:615966, occasional)
- PARS2 (prolyl-tRNA synthetase 2, mitochondrial): developmental and epileptic encephalopathy, 75 (OMIM:618437)
- GNE (glucosamine (UDP-N-acetyl)-2-epimerase/N-acetylmannosamine kinase): Juvenile amyotrophic lateral sclerosis (ORPHA:300605, frequent)
- FBXL4 (F-box and leucine rich repeat protein 4): mitochondrial DNA depletion syndrome 13 (OMIM:615471, 2/2)
- EPRS1 (glutamyl-prolyl-tRNA synthetase 1): leukodystrophy, hypomyelinating, 15 (OMIM:617951, 4/4)
- PLP1 (proteolipid protein 1): Pelizaeus-Merzbacher disease, transitional form (ORPHA:280224, very frequent); Null syndrome (ORPHA:280234, very frequent); Pelizaeus-Merzbacher disease in female carriers (ORPHA:280229, occasional); 1 more
- PURA (purine rich element binding protein A): PURA-related severe neonatal hypotonia-seizures-encephalopathy syndrome due to a point mutation (OMIM:616158, 4/11)
- SMPD4 (sphingomyelin phosphodiesterase 4): neurodevelopmental disorder with microcephaly, arthrogryposis, and structural brain anomalies (OMIM:618622, 7/19)
- BORCS8 (BLOC-1 related complex subunit 8): neurodegeneration, infantile-onset, with optic atrophy and brain abnormalities (OMIM:620987, 5/5)
- SPTAN1 (spectrin alpha, non-erythrocytic 1): developmental and epileptic encephalopathy, 5 (OMIM:613477)
- WSB2 (WD repeat and SOCS box containing 2): Luo-Agrawal neurodevelopmental syndrome (OMIM:621552, 1/5)
- ALS2 (alsin Rho guanine nucleotide exchange factor ALS2): Juvenile amyotrophic lateral sclerosis (ORPHA:300605, frequent)
- GRM7 (glutamate metabotropic receptor 7): neurodevelopmental disorder with seizures, hypotonia, and brain imaging abnormalities (OMIM:618922, 8/10)
- SPG11 (SPG11 vesicle trafficking associated, spatacsin): Juvenile amyotrophic lateral sclerosis (ORPHA:300605, frequent)
- ACBD5 (acyl-CoA binding domain containing 5): retinal dystrophy with leukodystrophy (OMIM:618863, 1/1)
- FUS (FUS DNA/RNA binding protein): Juvenile amyotrophic lateral sclerosis (ORPHA:300605, frequent)
- CNTNAP1 (contactin associated protein 1): congenital hypomyelinating neuropathy 3 (OMIM:618186)
- SORD (sorbitol dehydrogenase): Juvenile amyotrophic lateral sclerosis (ORPHA:300605, frequent)
- BCAP31 (B cell receptor associated protein 31): Severe motor and intellectual disabilities-sensorineural deafness-dystonia syndrome (ORPHA:369939, occasional)
- DYRK1A (dual specificity tyrosine phosphorylation regulated kinase 1A): DYRK1A-related intellectual disability syndrome due to 21q22.13q22.2 microdeletion (ORPHA:268261, frequent)
- DARS1 (aspartyl-tRNA synthetase 1): hypomyelination with brain stem and spinal cord involvement and leg spasticity (OMIM:615281, 5/9)
- POLR1A (RNA polymerase I subunit A): leukodystrophy, hypomyelinating, 27 (OMIM:620675, 2/2)
- NMNAT1 (nicotinamide nucleotide adenylyltransferase 1): spondyloepiphyseal dysplasia, sensorineural hearing loss, impaired intellectual development, and leber congenital amaurosis (OMIM:619260, 3/4)
- ELOVL1 (ELOVL fatty acid elongase 1): ichthyotic keratoderma, spasticity, hypomyelination, and dysmorphic facial features (OMIM:618527, 1/2)
- AARS1 (alanyl-tRNA synthetase 1): developmental and epileptic encephalopathy, 29 (OMIM:616339, 2/3)
- GRIK2 (glutamate ionotropic receptor kainate type subunit 2): neurodevelopmental disorder with impaired language and ataxia and with or without seizures (OMIM:619580, 1/11)
- SPTLC1 (serine palmitoyltransferase long chain base subunit 1): Juvenile amyotrophic lateral sclerosis (ORPHA:300605, frequent)
- ATP6V1A (ATPase H+ transporting V1 subunit A): developmental and epileptic encephalopathy 93 (OMIM:618012, 1/4)
- TRMT2B (tRNA methyltransferase 2B): Juvenile amyotrophic lateral sclerosis (ORPHA:300605, frequent)
- IFT56 (intraflagellar transport 56): biliary, renal, neurologic, and skeletal syndrome (OMIM:619534, 1/6)
- MTHFS (methenyltetrahydrofolate synthetase): neurodevelopmental disorder with microcephaly, epilepsy, and hypomyelination (OMIM:618367)
- PTPMT1 (protein tyrosine phosphatase mitochondrial 1): neurodevelopmental disorder with ataxia and brain abnormalities (OMIM:621199, 1/5)
- GABRA5 (gamma-aminobutyric acid type A receptor subunit alpha5): developmental and epileptic encephalopathy, 79 (OMIM:618559, 1/1)
- ADSL (adenylosuccinate lyase): adenylosuccinate lyase deficiency (OMIM:103050, 5/7)
- GDAP1 (ganglioside induced differentiation associated protein 1): Charcot-Marie-Tooth disease type 4A (OMIM:214400)
- GLUL (glutamate-ammonia ligase): developmental and epileptic encephalopathy 116 (OMIM:620806, 7/7); congenital brain dysgenesis due to glutamine synthetase deficiency (OMIM:610015)
- STAMBP (STAM binding protein): microcephaly-capillary malformation syndrome (OMIM:614261, 5/8)
- GTPBP1 (GTP binding protein 1): neurodevelopmental disorder with characteristic facial and ectodermal features and tetraparesis 1 (OMIM:620888, 1/1)
- POLR3A (RNA polymerase III subunit A): Tremor-ataxia-central hypomyelination syndrome (ORPHA:447896, frequent); Hypomyelination-hypogonadotropic hypogonadism-hypodontia syndrome (ORPHA:88637, very frequent); Wiedemann-Rautenstrauch syndrome (ORPHA:3455, frequent); 1 more
- DALRD3 (DALR anticodon binding domain containing 3): developmental and epileptic encephalopathy, 86 (OMIM:618910, 1/2)
- SYNE1 (spectrin repeat containing nuclear envelope protein 1): Juvenile amyotrophic lateral sclerosis (ORPHA:300605, frequent)
- DPAGT1 (dolichyl-phosphate N-acetylglucosaminephosphotransferase 1): DPAGT1-CDG (ORPHA:86309, occasional)
- PI4KA (phosphatidylinositol 4-kinase alpha): Gastrointestinal Defects and Immunodeficiency Syndrome 2 (OMIM:619708)
- PIGA (phosphatidylinositol glycan anchor biosynthesis class A): multiple congenital anomalies-hypotonia-seizures syndrome 2 (OMIM:300868, 1/1)
- TIAM1 (TIAM Rac1 associated GEF 1): neurodevelopmental disorder with language delay and seizures (OMIM:619908, 1/3)
- CHASERR (CHD2 adjacent suppressive regulatory RNA): neurodevelopmental disorder with dysmorphic facies, absent speech and ambulation, and brain abnormalities (OMIM:621012, 3/3)
- NOP10 (NOP10 ribonucleoprotein): Cataracts, Hearing Impairment, Nephrotic Syndrome, and Enterocolitis 2 (OMIM:620425, 1/2)
- RMND1 (required for meiotic nuclear division 1 homolog): combined oxidative phosphorylation defect type 11 (OMIM:614922)
- AFG2A (AAA ATPase AFG2A): microcephaly-intellectual disability-sensorineural hearing loss-epilepsy-abnormal muscle tone syndrome (OMIM:616577, 1/14)
- GJC2 (gap junction protein gamma 2): Autosomal recessive spastic paraplegia type 44 (ORPHA:320401, very frequent); hereditary spastic paraplegia 44 (OMIM:613206, 3/3)
- YIF1B (Yip1 interacting factor homolog B, membrane trafficking protein): Kaya-Barakat-Masson syndrome (OMIM:619125, 1/6)
- TRAPPC11 (trafficking protein particle complex subunit 11): autosomal recessive limb-girdle muscular dystrophy type R18 (OMIM:615356, occasional)
- NKX6-2 (NK6 homeobox 2): NKX6-2-related autosomal recessive hypomyelinating leukodystrophy (ORPHA:527497, frequent); spastic ataxia 8, autosomal recessive, with hypomyelinating leukodystrophy (OMIM:617560, 13/15)
- C2orf69 (chromosome 2 open reading frame 69): combined oxidative phosphorylation deficiency 53 (OMIM:619423, 6/7)
- MED27 (mediator complex subunit 27): neurodevelopmental disorder with spasticity, cataracts, and cerebellar hypoplasia (OMIM:619286, 1/14)
- PEX13 (peroxisomal biogenesis factor 13): peroxisome biogenesis disorder 11A (Zellweger) (OMIM:614883)
- SNIP1 (Smad nuclear interacting protein 1): psychomotor retardation, epilepsy, and craniofacial dysmorphism (OMIM:614501, 2/2)
- FUCA1 (alpha-L-fucosidase 1): fucosidosis (OMIM:230000, 1/1)
- AHCY (adenosylhomocysteinase): S-adenosylhomocysteine hydrolase deficiency (ORPHA:88618, frequent)
- EXOSC5 (exosome component 5): cerebellar ataxia, brain abnormalities, and cardiac conduction defects (OMIM:619576, 2/2)
- SIGMAR1 (sigma receptor chaperone 1): Juvenile amyotrophic lateral sclerosis (ORPHA:300605, frequent)

Genes in whose patients this phenotype was looked for and not seen (1):
- PPFIA3 (PPFI scaffold protein A3): PPFIA3-related neurodevelopmental disorder (OMIM:621122, 0/5)

Further genes annotated to more specific terms (23):
SLC25A12, PIGV, STXBP1, PIGL, CYB5A, PGAP2, CYB5R3, AHDC1, PIGO, RARS1, SLC1A4, ALG2, TMTC3, WDR26, PGAP3, VPS11, TUBB4A, PIGW, PIGY, FH, EIF2B1, PHGDH, SOX10
